Gene list: Obsolete Combined Hyperlipidemia
Species: Homo sapiens
Database: Harmonizome dataset DisGeNET Gene-Disease Associations
Link: https://www.disgenet.org/browser/0/1/0/C2712907
Set type: disease
Association: gene-disease associations curated from genetic association studies
Measurement: genetic association by data aggregation from genome-wide association and other genetic association studies

Genes (16):
- MTR (5-methyltetrahydrofolate-homocysteine methyltransferase)
- CYP27A1 (cytochrome P450 family 27 subfamily A member 1)
- LPL (lipoprotein lipase)
- ANGPTL3 (angiopoietin like 3)
- APOE (apolipoprotein E)
- CYP7A1 (cytochrome P450 family 7 subfamily A member 1)
- GPR162 (G protein-coupled receptor 162)
- TXNIP (thioredoxin interacting protein)
- APOA1 (apolipoprotein A1)
- PPARA (peroxisome proliferator activated receptor alpha)
- PPARG (peroxisome proliferator activated receptor gamma)
- APOC3 (apolipoprotein C3)
- LIPC (lipase C, hepatic type)
- LPA (lipoprotein(a))
- APOA2 (apolipoprotein A2)
- SCAP (SREBF chaperone)
